# Psrc1

Organism: Mus musculus
Source: miEAA, NPInter mature

microRNAs (11):
mmu-miR-1193-3p mmu-miR-1927 mmu-miR-1969 mmu-miR-20a-3p mmu-miR-29a-3p mmu-miR-3470b mmu-miR-378a-3p mmu-miR-493-3p mmu-miR-668-3p mmu-miR-669b-5p mmu-miR-804
